microRNA set: post-transcriptional regulation of gene expression (GO:0010608)
Species: Rattus norvegicus
Database: miEAA, GO Annotations indirect mature

microRNAs (1):
- rno-miR-134-5p
